ASB3 (Homo sapiens): relations recorded in curated interaction databases

ASB3 interacts with AGL (BioGRID) [PMID 24337577]; ARHGAP32 (IntAct/BioGRID) [PMID 28514442, 33961781]; ARIH2 (BioGRID) [PMID 31253590]; ASB6 (BioGRID) [PMID 24337577]; ATP5F1C (BioGRID) [PMID 24337577]; ATP5PB (BioGRID) [PMID 24337577]; ATXN1 (IntAct) [PMID 32814053]; ATXN2 (IntAct/BioGRID) [PMID 28514442]; ATXN3 (IntAct) [PMID 32814053]; BAG6 (IntAct) [PMID 32814053]; BCLAF1 (BioGRID) [PMID 24337577]; CIC (BioGRID) [PMID 29844126]; CLASP2 (BioGRID) [PMID 24337577]; CLU (IntAct) [PMID 31413325]; CRACR2A (IntAct/BioGRID) [PMID 32296183]; CUL4A (BioGRID) [PMID 36688959]; CUL5 (IntAct/BioGRID) [PMID 17353931, 18187417, 21145461, 24337577, 28514442, 31253590 and 1 more]; DCUN1D1 (IntAct/BioGRID) [PMID 21145461]; DENND4A (IntAct/BioGRID) [PMID 28514442]; DISC1 (IntAct/BioGRID) [PMID 28514442, 31413325, 33961781]; DMWD (IntAct) [PMID 32814053]; DNPEP (BioGRID) [PMID 24337577]; DSCR9 (IntAct) [PMID 35914814]; EIF4ENIF1 (IntAct/BioGRID) [PMID 28514442, 33961781]; ELAVL1 (BioGRID) [PMID 19322201].
ASB3 interacts with ELOB (BioGRID) [PMID 18187417, 24337577, 31253590]; ELOC (IntAct/BioGRID) [PMID 15899873, 18187417, 24337577, 28514442, 33961781]; ENKD1 (IntAct/BioGRID) [PMID 32296183]; EPB41L3 (BioGRID) [PMID 24337577]; ERF (IntAct/BioGRID) [PMID 28514442, 33961781]; ERH (BioGRID) [PMID 24337577]; FAM110D (BioGRID) [PMID 33961781]; FBXO7 (BioGRID) [PMID 27503909]; FOXP4 (IntAct/BioGRID) [PMID 28514442, 33961781]; GFAP (IntAct) [PMID 32814053]; GLE1 (IntAct) [PMID 32814053]; GON4L (IntAct/BioGRID) [PMID 28514442, 33961781]; GPS1 (BioGRID) [PMID 33961781]; GRN (IntAct) [PMID 32814053]; GSE1 (BioGRID) [PMID 33961781]; HEXB (IntAct) [PMID 32814053]; HIF1AN (IntAct/BioGRID) [PMID 28514442, 33961781]; HNF4A (BIND) [PMID 14988562]; HSP90AA1 (BioGRID) [PMID 22939624]; HSP90AB1 (IntAct) [PMID 22939624]; HSPB1 (IntAct) [PMID 32814053]; HTRA2 (IntAct) [PMID 32814053]; HTT (IntAct) [PMID 32814053]; JPH3 (IntAct) [PMID 32814053]; KATNA1 (IntAct/BioGRID) [PMID 28514442].
ASB3 interacts with KATNB1 (IntAct/BioGRID) [PMID 28514442, 33961781]; KDM1A (IntAct/BioGRID) [PMID 23455924]; KIAA1671 (IntAct/BioGRID) [PMID 28514442, 33961781]; KIF1B (IntAct) [PMID 32814053]; KLF11 (IntAct) [PMID 32814053]; LARP4B (IntAct/BioGRID) [PMID 28514442, 33961781]; LCOR (IntAct/BioGRID) [PMID 28514442, 33961781]; MECP2 (IntAct) [PMID 32814053]; MFAP5 (BioGRID) [PMID 33961781]; NDUFV2 (IntAct) [PMID 32814053]; NEFL (IntAct) [PMID 32814053]; NONO (BioGRID) [PMID 24337577]; NOS3 (IntAct) [PMID 32814053]; PGAM5 (BioGRID) [PMID 24337577]; PPP1R12B (BioGRID) [PMID 33961781]; PPT1 (IntAct) [PMID 32814053]; PRDX6 (BioGRID) [PMID 24337577]; PRKN (IntAct) [PMID 32814053]; PRMT6 (IntAct/BioGRID) [PMID 23455924]; PRPS1 (IntAct) [PMID 32814053]; RBX1 (BioGRID) [PMID 33961781]; RCN2 (BioGRID) [PMID 24337577]; RICTOR (IntAct/BioGRID) [PMID 28514442]; RIN3 (IntAct/BioGRID) [PMID 25814554]; RIPK4 (IntAct) [PMID 35914814].
ASB3 interacts with RNF11 (IntAct) [PMID 32814053]; RNF7 (BioGRID) [PMID 33961781]; RPL38 (BioGRID) [PMID 24337577]; RPS27 (BioGRID) [PMID 24337577]; S100A8 (BioGRID) [PMID 17353931]; S100A9 (BioGRID) [PMID 17353931]; SALL2 (IntAct/BioGRID) [PMID 28514442, 33961781]; SAMD11 (IntAct/BioGRID) [PMID 28514442, 33961781]; SATB2 (IntAct/BioGRID) [PMID 28514442, 33961781]; SFPQ (BioGRID) [PMID 24337577]; SH2D2A (IntAct/BioGRID) [PMID 25814554]; SLC25A5 (BioGRID) [PMID 24337577]; SLC4A1AP (BioGRID) [PMID 24337577]; SOCS1 (BioGRID) [PMID 29991678]; SPANXN4 (BioGRID) [PMID 33961781]; SPRED1 (IntAct) [PMID 32814053]; SRP14 (BioGRID) [PMID 24337577]; STK19 (BioGRID) [PMID 33961781]; TARDBP (IntAct) [PMID 32814053]; TEPSIN (IntAct/BioGRID) [PMID 32296183]; THRAP3 (BioGRID) [PMID 24337577]; TLE5 (IntAct/BioGRID) [PMID 32296183]; TNFRSF1B (BioGRID) [PMID 15899873]; TNNI3K (IntAct/BioGRID) [PMID 32707033, 33961781]; TNS2 (IntAct/BioGRID) [PMID 25814554].
ASB3 interacts with TOP2A (IntAct/BioGRID) [PMID 28514442, 33961781]; TOP2B (IntAct/BioGRID) [PMID 28514442, 33961781]; TROAP (IntAct/BioGRID) [PMID 28514442]; TTR (IntAct) [PMID 32814053]; USP54 (IntAct/BioGRID) [PMID 28514442, 33961781]; VHL (IntAct) [PMID 32814053]; WFS1 (IntAct) [PMID 32814053]; ZAP70 (IntAct/BioGRID) [PMID 21988832]; ZBTB46 (BioGRID) [PMID 33961781]; ZNF318 (IntAct/BioGRID) [PMID 28514442, 33961781]; ZNHIT6 (IntAct/BioGRID) [PMID 28514442]; ZSWIM8 (IntAct/BioGRID) [PMID 28514442, 33961781].